Gene set: membrane protein ectodomain proteolysis
Species: Homo sapiens
Database: Harmonizome dataset GO Biological Process Annotations 2025
Description: The proteolytic cleavage of transmembrane proteins and release of their ectodomain (extracellular domain). (Gene Ontology, GO_0006509)
Link: http://amigo.geneontology.org/amigo/term/GO:0006509
Set type: biological process
Association: gene-biological process associations from curated gene annotations
Measurement: association by literature curation

Genes (23):
- BACE2 (beta-secretase 2)
- PRKCQ (protein kinase C theta)
- HM13 (histocompatibility minor 13)
- MMP7 (matrix metallopeptidase 7)
- ADAM10 (ADAM metallopeptidase domain 10)
- ERAP1 (endoplasmic reticulum aminopeptidase 1)
- BACE1 (beta-secretase 1)
- ADAM19 (ADAM metallopeptidase domain 19)
- RBMX (RNA binding motif protein X-linked)
- APH1A (aph-1A gamma-secretase subunit)
- PSEN2 (presenilin 2)
- NCSTN (nicastrin)
- SPPL2A (signal peptide peptidase like 2A)
- SPPL3 (signal peptide peptidase like 3)
- MYH9 (myosin heavy chain 9)
- PSEN1 (presenilin 1)
- ADAM17 (ADAM metallopeptidase domain 17)
- PRTN3 (proteinase 3)
- SPPL2B (signal peptide peptidase like 2B)
- PSENEN (presenilin enhancer, gamma-secretase subunit)
- ADAM9 (ADAM metallopeptidase domain 9)
- SPPL2C (signal peptide peptidase like 2C)
- DAG1 (dystroglycan 1)
